Organism: Homo sapiens
Source: Harmonizome dataset Reactome Pathways 2024
Set type: pathway
Association: protein-pathway associations from curated pathways
Measurement: association by literature curation

Genes (33):
NR1H4, NCOA2, AKR1D1, CYP46A1, RXRA, SLC27A2, CYP39A1, CYP27A1, OSBPL7, SLC27A5, OSBPL1A, ABCB11, OSBP, HSD17B4, AKR1C2, AMACR, OSBPL9, BAAT, HSD3B7, NCOA1, OSBPL3, CYP7A1, OSBPL2, AKR1C4, ACOT8,
CYP8B1, CYP7B1, AKR1C1, ACOX2, AKR1C3, CH25H, OSBPL6, SCP2

Set: Synthesis of bile acids and bile salts
Link: https://reactome.org/PathwayBrowser/#/R-HSA-192105
